rhabdoid tumor predisposition syndrome 1
Homo sapiens, Alliance of Genome Resources disease annotations

A rhabdoid tumor predisposition syndrome that has material basis in heterozygous germline mutation in the SMARCB1 gene on chromosome 22q11.

Identifier: DOID:0070618
Synonyms: Brain Tumor, Posterior Fossa, of Infancy, Familial; RTPS1
Parent terms: is a rhabdoid tumor predisposition syndrome
Evidence codes: IAGP association of genotype and phenotype

Associated genes (1):
- SMARCB1 (SWI/SNF related BAF chromatin remodeling complex subunit B1): implicated, IAGP
